# positive regulation of nuclear-transcribed mRNA catabolic process, deadenylation-dependent decay

Organism: Saccharomyces cerevisiae S288C
Source: Gene Ontology annotations
Aspect: biological process
Evidence codes: IDA direct assay; IEA electronic annotation; IMP mutant phenotype

Any process that activates or increases the frequency, rate or extent of nuclear-transcribed mRNA catabolic process, deadenylation-dependent decay.

Genes annotated directly (4):
- MPT5 (Mpt5p): involved in, IDA PMID:16715093
- EDC3 (Edc3p): involved in, IMP PMID:23956223; IMP (has input YRA1) PMID:24492965
- RPS28B (40S ribosomal protein eS28 RPS28B): involved in, IMP (has input RPS28B) PMID:24492965; IEA
- RPS28A (40S ribosomal protein eS28 RPS28A): involved in, IMP (has input RPS28B) PMID:24492965; IEA

Identifier: GO:1900153
Synonyms: positive regulation of deadenylation-dependent mRNA decay; positive regulation of mRNA breakdown, deadenylation-dependent decay; positive regulation of mRNA catabolic process, deadenylation-dependent; positive regulation of mRNA catabolic process, deadenylylation-dependent; positive regulation of mRNA catabolism, deadenylation-dependent; positive regulation of mRNA catabolism, deadenylylation-dependent
Parent terms: is a positive regulation of mRNA catabolic process; is a regulation of nuclear-transcribed mRNA catabolic process, deadenylation-dependent decay
Regulates: positively regulates nuclear-transcribed mRNA catabolic process, deadenylation-dependent decay
